postsynaptic density, intracellular component
Danio rerio, Gene Ontology annotations

A network of proteins adjacent to the postsynaptic membrane forming an electron dense disc. Its major components include neurotransmitter receptors and the proteins that spatially and functionally organize neurotransmitter receptors in the adjacent membrane, such as anchoring and scaffolding molecules, signaling enzymes and cytoskeletal components.

Identifier: GO:0099092
Parent terms: is a postsynaptic specialization, intracellular component; part of postsynaptic density
Aspect: cellular component
Evidence codes: IBA biological aspect of ancestor

Genes annotated directly (2):
- prr7 (proline rich 7 (synaptic)): is active in, IBA
- tanc1a (tetratricopeptide repeat, ankyrin repeat and coiled-coil containing 1a): is active in, IBA
